Elevated expression in Glomeruli (cell type (protein)) (part 2 of 2)
Homo sapiens, Human Protein Atlas

Genes, continued:
- LRP2: (group enriched, 286449988.5 Intensity)
- LRRC32: (group enriched, 569740.9 Intensity)
- LZTS2: (cell type enriched, 5105372.3 Intensity)
- MAGI2 (membrane associated guanylate kinase, WW and PDZ domain containing 2): (cell type enriched, 54762345.6 Intensity)
- MANEA: (cell type enhanced, 1678266.5 Intensity)
- MAP3K1: (cell type enriched, 774262.0 Intensity)
- MATCAP1: (group enriched, 1242995.4 Intensity)
- MAX (MYC associated transcriptional regulator X): (cell type enhanced, 9284322.2 Intensity)
- MCM10: (group enriched, 1640315.8 Intensity)
- MDFIC: (cell type enriched, 170879.1 Intensity)
- MGAT3: (cell type enriched, 1998005.3 Intensity)
- MINDY3: (cell type enhanced, 229556.0 Intensity)
- MIOX: (group enriched, 20088014.4 Intensity)
- MISP3 (MISP family member 3): (group enriched, 2249034.3 Intensity)
- MLST8 (MTOR associated protein MLST8): (cell type enhanced, 1360059.2 Intensity)
- MME: (group enriched, 1015433470.2 Intensity)
- MMEL1 (membrane metalloendopeptidase like 1): (group enriched, 435198.8 Intensity)
- MMRN2: (group enriched, 8933133.1 Intensity)
- MOB1B: (group enriched, 16977601.6 Intensity)
- MPDZ: (group enriched, 22581362.7 Intensity)
- MPP3: (cell type enriched, 4830741.6 Intensity)
- MRGPRF: (group enriched, 774345.9 Intensity)
- MSRA (methionine sulfoxide reductase A): (group enriched, 8201324.4 Intensity)
- MTHFR: (cell type enhanced, 12639901.9 Intensity)
- MTMR11: (group enriched, 1626652.3 Intensity)
- MTSS1: (cell type enhanced, 2747849.8 Intensity)
- MTSS2: (group enriched, 1133688.0 Intensity)
- MUC13 (mucin 13, cell surface associated): (group enriched, 14459631.6 Intensity)
- MXRA8: (cell type enriched, 8372647.7 Intensity)
- MYO1B: (cell type enhanced, 137481035.5 Intensity)
- MYO1E: (group enriched, 124108936.2 Intensity)
- MYO3B: (cell type enhanced, 12386807.6 Intensity)
- MYOC (myocilin): (cell type enhanced, 1941662.5 Intensity)
- NAALAD2: (group enriched, 338052.7 Intensity)
- NABP2: (cell type enhanced, 214356.1 Intensity)
- NAT8: (group enriched, 70267087.0 Intensity)
- NDRG1 (N-myc downstream regulated 1): (cell type enhanced, 109248251.2 Intensity)
- NEBL: (group enriched, 468377420.0 Intensity)
- NECAB1: (group enriched, 2382357.1 Intensity)
- NES (nestin): (cell type enriched, 942741878.4 Intensity)
- NEUROD1: (cell type enriched, 152529.3 Intensity)
- NGFR: (group enriched, 255549.1 Intensity)
- NHERF1 (NHERF family PDZ scaffold protein 1): (group enriched, 373108284.5 Intensity)
- NHERF2 (NHERF family PDZ scaffold protein 2): (cell type enriched, 265138488.5 Intensity)
- NHSL2: (group enriched, 1169323.9 Intensity)
- NID1: (cell type enhanced, 884178290.3 Intensity)
- NINJ1: (cell type enhanced, 1019637.0 Intensity)
- NIT2: (group enriched, 182781359.8 Intensity)
- NKD1 (NKD inhibitor of Wnt signaling pathway 1): (cell type enriched, 11145.7 Intensity)
- NOB1: (cell type enhanced, 979057.2 Intensity)
- NOS1AP: (cell type enriched, 2250481.7 Intensity)
- NOS3: (cell type enhanced, 3543377.5 Intensity)
- NOSTRIN: (cell type enhanced, 5192293.9 Intensity)
- NOTCH4: (group enriched, 28817.9 Intensity)
- NPHS1: (cell type enriched, 87521186.3 Intensity)
- NPHS2: (cell type enriched, 142096296.8 Intensity)
- NPL (N-acetylneuraminate pyruvate lyase): (group enriched, 49826689.7 Intensity)
- NPNT: (group enriched, 32913834.4 Intensity)
- NPR1: (cell type enriched, 16075106.9 Intensity)
- NPR3: (cell type enriched, 2163610.4 Intensity)
- NQO1 (NAD(P)H quinone dehydrogenase 1): (group enriched, 53507965.2 Intensity)
- NQO2: (cell type enhanced, 86174974.6 Intensity)
- NRIP2: (cell type enriched, 11313006.6 Intensity)
- NSMCE1: (cell type enhanced, 5745435.3 Intensity)
- NTN4: (group enriched, 9483482.5 Intensity)
- NTNG1: (cell type enhanced, 3406052.4 Intensity)
- OAF: (group enriched, 150255.6 Intensity)
- OLFML2A: (cell type enriched, 2373530.1 Intensity)
- OR4C12: (cell type enriched, 57925.8 Intensity)
- PACC1: (cell type enhanced, 360244.6 Intensity)
- PAH (phenylalanine hydroxylase): (group enriched, 190507481.7 Intensity)
- PALS1: (cell type enhanced, 28831660.3 Intensity)
- PAPLN: (cell type enhanced, 13537546.3 Intensity)
- PAQR7: (group enriched, 838149.9 Intensity)
- PARD3B: (cell type enriched, 108948101.5 Intensity)
- PARD6B: (cell type enhanced, 2430324.0 Intensity)
- PARD6G: (cell type enhanced, 4869014.2 Intensity)
- PAX8: (group enriched, 280069.1 Intensity)
- PBLD: (group enriched, 383850883.7 Intensity)
- PCDH12: (cell type enhanced, 86023.7 Intensity)
- PCDHGB5: (group enriched, 312956.8 Intensity)
- PCDHGB7: (cell type enriched, 2801313.9 Intensity)
- PCK1: (group enriched, 82596850.8 Intensity)
- PCSK9: (group enriched, 11518.2 Intensity)
- PDGFRA: (cell type enhanced, 59850.3 Intensity)
- PDGFRB: (group enriched, 10263761.5 Intensity)
- PDLIM2: (cell type enriched, 565282561.6 Intensity)
- PDZK1: (group enriched, 279527350.4 Intensity)
- PDZK1IP1: (group enriched, 43522794.4 Intensity)
- PEBP4 (phosphatidylethanolamine binding protein 4): (group enriched, 4976446.8 Intensity)
- PEPD: (group enriched, 197184061.5 Intensity)
- PGPEP1: (cell type enhanced, 4834867.0 Intensity)
- PHACTR4: (cell type enriched, 9041995.3 Intensity)
- PHLDB1: (cell type enhanced, 31743108.3 Intensity)
- PHOSPHO1: (cell type enriched, 36130.0 Intensity)
- PICALM: (cell type enhanced, 44176195.6 Intensity)
- PKLR: (group enriched, 174957257.2 Intensity)
- PLA2R1: (cell type enriched, 14806985.8 Intensity)
- PLCE1: (cell type enriched, 2188092.3 Intensity)
- PLEKHJ1: (cell type enhanced, 329396.5 Intensity)
- PLPP1: (group enriched, 693219.1 Intensity)
- PLPP3 (phospholipid phosphatase 3): (cell type enhanced, 7750472.4 Intensity)
- PLPPR1: (cell type enhanced, 24790.2 Intensity)
- PNP: (cell type enhanced, 178518263.9 Intensity)
- PODXL: (cell type enriched, 252019663.5 Intensity)
- POTEF: (group enriched, 1268565156.3 Intensity)
- PRAP1: (group enriched, 191735.8 Intensity)
- PRL: (group enriched, 4197.9 Intensity)
- PRODH2: (group enriched, 73422537.1 Intensity)
- PRX: (group enriched, 12196988.7 Intensity)
- PSAT1: (cell type enhanced, 286948564.5 Intensity)
- PSPH (phosphoserine phosphatase): (cell type enhanced, 27103317.1 Intensity)
- PTGDS: (group enriched, 1630710.8 Intensity)
- PTH1R: (group enriched, 9400123.1 Intensity)
- PTPN14: (cell type enriched, 2019926.3 Intensity)
- PTPN21: (group enriched, 675240.4 Intensity)
- PTPRG: (cell type enhanced, 5060550.7 Intensity)
- PTPRO: (cell type enriched, 33898195.4 Intensity)
- PVR: (group enriched, 595210.0 Intensity)
- PZP: (group enriched, 622634.8 Intensity)
- QPRT: (group enriched, 172687631.9 Intensity)
- RAB11FIP3: (group enriched, 5487927.6 Intensity)
- RAP1B: (cell type enhanced, 4593461.7 Intensity)
- RAPGEF3: (group enriched, 19208718.3 Intensity)
- RAPGEF5: (group enriched, 626643.9 Intensity)
- RASSF8: (cell type enhanced, 6879973.3 Intensity)
- RBKS: (cell type enhanced, 10608595.5 Intensity)
- RBP5: (group enriched, 60920301.9 Intensity)
- RCBTB1: (cell type enriched, 177670.7 Intensity)
- RDX: (cell type enhanced, 129046002.3 Intensity)
- RENBP: (group enriched, 48680233.8 Intensity)
- RERG: (group enriched, 438938.3 Intensity)
- RFLNB: (group enriched, 111412.5 Intensity)
- RHAG: (cell type enhanced, 590043.3 Intensity)
- RHBDF1 (rhomboid 5 homolog 1): (group enriched, 45204.5 Intensity)
- RIDA: (group enriched, 139172071.6 Intensity)
- RIPOR1: (group enriched, 18445141.2 Intensity)
- RNASE6: (cell type enhanced, 5029918.8 Intensity)
- RNF114 (ring finger protein 114): (cell type enhanced, 62978.2 Intensity)
- RNF141: (cell type enhanced, 1293475.8 Intensity)
- ROBO2: (group enriched, 629118.0 Intensity)
- ROBO4: (cell type enriched, 12089.7 Intensity)
- RRAS: (cell type enhanced, 120374444.9 Intensity)
- SAA1: (cell type enriched, 434934.0 Intensity)
- SAT2: (group enriched, 20203433.8 Intensity)
- SAXO5: (cell type enriched, 30833.1 Intensity)
- SCARF1: (group enriched, 878875.6 Intensity)
- SCARF2: (group enriched, 488510.4 Intensity)
- SCRN2: (group enriched, 47517084.1 Intensity)
- SDC2: (cell type enhanced, 360226.0 Intensity)
- SEMA5A: (group enriched, 858612.8 Intensity)
- SEPHS2: (group enriched, 9149429.2 Intensity)
- SERINC1: (cell type enhanced, 190015.5 Intensity)
- SERPINA5: (group enriched, 86733627.3 Intensity)
- SERPINB9: (group enriched, 81446515.7 Intensity)
- SFXN2: (group enriched, 54260697.9 Intensity)
- SH3BGRL2 (SH3 domain binding glutamate rich protein like 2): (cell type enhanced, 19153503.7 Intensity)
- SH3TC2: (group enriched, 744320.0 Intensity)
- SH3YL1 (SH3 and SYLF domain containing 1): (group enriched, 1393359.2 Intensity)
- SHE: (group enriched, 65664.6 Intensity)
- SHMT1: (group enriched, 339250888.4 Intensity)
- SHPK: (group enriched, 17240608.2 Intensity)
- SHROOM1 (shroom family member 1): (group enriched, 63274.3 Intensity)
- SLC13A3 (solute carrier family 13 member 3): (group enriched, 13227988.2 Intensity)
- SLC16A2 (solute carrier family 16 member 2): (cell type enhanced, 1144610.5 Intensity)
- SLC16A4: (group enriched, 2337510.5 Intensity)
- SLC16A9: (group enriched, 332537.0 Intensity)
- SLC17A3: (group enriched, 11897217.5 Intensity)
- SLC19A3: (group enriched, 31335.0 Intensity)
- SLC22A11: (group enriched, 688003.1 Intensity)
- SLC22A2: (group enriched, 9875758.6 Intensity)
- SLC22A5: (group enriched, 9953949.9 Intensity)
- SLC22A8: (group enriched, 43088194.1 Intensity)
- SLC25A16: (cell type enhanced, 713351.8 Intensity)
- SLC26A1 (solute carrier family 26 member 1): (group enriched, 2670808.5 Intensity)
- SLC26A6: (group enriched, 1442082.0 Intensity)
- SLC28A2: (cell type enriched, 327194.3 Intensity)
- SLC2A12: (cell type enriched, 760246.8 Intensity)
- SLC2A5: (group enriched, 3246407.3 Intensity)
- SLC2A9: (group enriched, 2376827.9 Intensity)
- SLC30A7: (cell type enhanced, 4287667.3 Intensity)
- SLC34A3: (group enriched, 8171785.9 Intensity)
- SLC36A2: (group enriched, 4888904.7 Intensity)
- SLC3A1 (solute carrier family 3 member 1): (group enriched, 45180473.1 Intensity)
- SLC3A2 (solute carrier family 3 member 2): (group enriched, 132686041.1 Intensity)
- SLC44A2: (cell type enhanced, 44344530.1 Intensity)
- SLC45A1: (group enriched, 605866.9 Intensity)
- SLC47A1: (group enriched, 2142770.4 Intensity)
- SLC48A1: (group enriched, 179182.3 Intensity)
- SLC4A1: (group enriched, 267468896.5 Intensity)
- SLC4A4: (cell type enhanced, 81398862.0 Intensity)
- SLC51A (solute carrier family 51 member A): (group enriched, 195540.2 Intensity)
- SLC5A12: (group enriched, 64451079.0 Intensity)
- SLC5A2: (group enriched, 32493760.7 Intensity)
- SLC6A13: (group enriched, 1010880.5 Intensity)
- SLC6A19: (group enriched, 41669677.7 Intensity)
- SLC7A8: (group enriched, 13599065.8 Intensity)
- SLC7A9: (group enriched, 2188277.9 Intensity)
- SLCO2A1: (group enriched, 5230795.3 Intensity)
- SLK: (group enriched, 235796942.1 Intensity)
- SMAD6: (cell type enriched, 76952.8 Intensity)
- SMCO3: (group enriched, 411354.9 Intensity)
- SMIM1: (group enriched, 1236611.7 Intensity)
- SMIM24: (group enriched, 28933880.7 Intensity)
- SMO: (cell type enriched, 81829.4 Intensity)
- SMPDL3A: (cell type enhanced, 2151502.7 Intensity)
- SORBS3 (sorbin and SH3 domain containing 3): (group enriched, 47726965.9 Intensity)
- SOWAHC: (group enriched, 382599.2 Intensity)
- SP3: (cell type enhanced, 2793425.6 Intensity)
- SPAAR: (cell type enriched, 6419.2 Intensity)
- SPAG9: (cell type enhanced, 44531702.2 Intensity)
- SPARC: (group enriched, 1184554.8 Intensity)
- SPNS1: (cell type enhanced, 4563368.0 Intensity)
- SPOCK2: (cell type enhanced, 1535191.6 Intensity)
- SPP2: (cell type enriched, 4402986.3 Intensity)
- SRGAP1: (cell type enhanced, 6399550.1 Intensity)
- SRGAP2: (cell type enhanced, 36603577.0 Intensity)
- ST3GAL1: (cell type enhanced, 16084754.4 Intensity)
- ST3GAL6: (group enriched, 1899349.7 Intensity)
- ST6GALNAC3: (cell type enriched, 416675.1 Intensity)
- STARD8: (cell type enriched, 3455.3 Intensity)
- STK11: (cell type enhanced, 1204505.6 Intensity)
- STON1 (stonin 1): (cell type enhanced, 7279414.4 Intensity)
- STX2: (cell type enhanced, 403949.4 Intensity)
- SUFU: (group enriched, 65899.6 Intensity)
- SULT1C2: (group enriched, 17623054.3 Intensity)
- SUOX: (cell type enhanced, 39046654.7 Intensity)
- SYDE1: (cell type enhanced, 1753545.0 Intensity)
- SYDE2: (group enriched, 1505185.0 Intensity)
- SYNPO: (cell type enhanced, 266344591.0 Intensity)
- TANC1 (tetratricopeptide repeat, ankyrin repeat and coiled-coil containing 1): (cell type enhanced, 3965672.8 Intensity)
- TBATA (thymus, brain and testes associated): (group enriched, 21507.4 Intensity)
- TBXA2R: (cell type enriched, 831398.8 Intensity)
- TCEAL3: (cell type enriched, 3334.9 Intensity)
- TCN2: (cell type enhanced, 221146.6 Intensity)
- TEK: (cell type enhanced, 1521486.2 Intensity)
- TERF1: (cell type enhanced, 368728.5 Intensity)
- TFAP4: (cell type enhanced, 1707871.6 Intensity)
- TFPI: (cell type enhanced, 187874.7 Intensity)
- TGFBR2: (cell type enhanced, 2396242.7 Intensity)
- TGFBR3: (cell type enhanced, 3493457.3 Intensity)
- TGIF1: (cell type enhanced, 42377.8 Intensity)
- THBS4: (group enriched, 12185634.5 Intensity)
- THSD7A: (group enriched, 12272582.0 Intensity)
- TJP1: (cell type enhanced, 310297412.2 Intensity)
- TKFC: (group enriched, 284478736.8 Intensity)
- TLR10: (group enriched, 649147.2 Intensity)
- TMCC3: (cell type enhanced, 2625961.8 Intensity)
- TMED8: (cell type enhanced, 20121896.5 Intensity)
- TMEM150C: (cell type enriched, 7141091.9 Intensity)
- TMEM266: (cell type enriched, 1804384.2 Intensity)
- TMEM88: (group enriched, 180211.9 Intensity)
- TMEM8B: (group enriched, 172321.8 Intensity)
- TMEM9: (cell type enhanced, 12910857.0 Intensity)
- TMIGD1: (group enriched, 65213.1 Intensity)
- TMOD3: (cell type enhanced, 46490097.8 Intensity)
- TMT1B: (group enriched, 8580237.6 Intensity)
- TNS2: (cell type enriched, 107242410.7 Intensity)
- TNS3: (group enriched, 77854391.9 Intensity)
- TPCN1: (cell type enhanced, 3015987.8 Intensity)
- TPCN2: (group enriched, 392001.8 Intensity)
- TPMT: (cell type enhanced, 23202844.3 Intensity)
- TPPP3: (cell type enhanced, 164213173.8 Intensity)
- TRAF3: (cell type enhanced, 8951568.4 Intensity)
- TRMT9B: (cell type enriched, 459114.6 Intensity)
- TRPC6: (cell type enriched, 9389.0 Intensity)
- TSKU: (group enriched, 314724.2 Intensity)
- TSPAN4: (cell type enriched, 2605648.5 Intensity)
- TSPAN9: (cell type enriched, 3749538.6 Intensity)
- TTC38: (group enriched, 52453933.3 Intensity)
- TTC39B: (cell type enhanced, 5575968.1 Intensity)
- TTR: (cell type enhanced, 316458410.5 Intensity)
- TYRO3: (group enriched, 3361554.5 Intensity)
- UBL7 (ubiquitin like 7): (cell type enhanced, 4652824.6 Intensity)
- UBXN7 (UBX domain protein 7): (cell type enhanced, 2551363.5 Intensity)
- UGT1A9: (cell type enhanced, 92525343.2 Intensity)
- UGT2A3: (cell type enhanced, 9991779.1 Intensity)
- UGT2B7: (group enriched, 155055197.0 Intensity)
- UGT3A1: (cell type enhanced, 4516703.4 Intensity)
- UNC5B: (cell type enhanced, 922391.5 Intensity)
- USH1C (USH1 protein network component harmonin): (group enriched, 5414249.1 Intensity)
- USP38: (group enriched, 106223.2 Intensity)
- USP6NL: (group enriched, 769872.7 Intensity)
- USP9Y: (cell type enhanced, 1141624.2 Intensity)
- VEGFA (vascular endothelial growth factor A): (cell type enriched, 5366094.6 Intensity)
- VWA1: (cell type enhanced, 17506320.1 Intensity)
- WASHC2C: (cell type enhanced, 790508.1 Intensity)
- WASL: (cell type enhanced, 28886016.7 Intensity)
- WDSUB1: (cell type enhanced, 15382002.4 Intensity)
- WIPF3: (group enriched, 13946543.5 Intensity)
- WWTR1: (cell type enhanced, 1496921.2 Intensity)
- XPNPEP2: (group enriched, 51017404.9 Intensity)
- YIPF3 (Yip1 domain family member 3): (cell type enhanced, 1349193.2 Intensity)
- ZBED3: (group enriched, 397605.2 Intensity)
- ZC3HAV1L: (cell type enhanced, 1055024.7 Intensity)
- ZDHHC6: (cell type enriched, 3505081.6 Intensity)
- ZFP36L1: (cell type enhanced, 956727.5 Intensity)
- ZFP36L2 (ZFP36 like 2 zinc finger CCCH-type): (cell type enhanced, 326146.7 Intensity)
- ZG16: (cell type enhanced, 448728.3 Intensity)
- ZNF185: (group enriched, 97944582.5 Intensity)
- ZNF592: (cell type enriched, 6084549.3 Intensity)
- ZNF721: (cell type enriched, 6896.4 Intensity)
- ZNF729: (cell type enriched, 29174.5 Intensity)
